Organism: Danio rerio
Source: Gene Ontology annotations
Aspect: molecular function
Evidence codes: IEA electronic annotation; ISS sequence or structural similarity

Genes annotated directly (1):
- coq6 (coenzyme Q6 monooxygenase): enables, IEA; ISS

GO term: 2-methoxy-6-polyprenolphenol 4-hydroxylase activity
Catalysis of the reaction: 2-methoxy-6-(all-trans-polyprenyl)phenol + 2 reduced [2Fe-2S]-[ferredoxin] + O2 + 2 H+ = 2-methoxy-6-(all-trans-polyprenyl)benzene-1,4-diol + 2 oxidized [2Fe-2S]-[ferredoxin] + H2O.
Identifier: GO:0120538
Parent terms: is a oxidoreductase activity, acting on paired donors, with incorporation or reduction of molecular oxygen, reduced iron-sulfur protein as one donor, and incorporation of one atom of oxygen
